Organism: Candidozyma auris
Source: Gene Ontology annotations
Aspect: molecular function
Evidence codes: IEA electronic annotation

Genes annotated directly: enables, IEA (14):
B9J08_003034, B9J08_004970, B9J08_000317, CJI97_003106, B9J08_004613, B9J08_003828, CJI97_004035, CJI97_000317, CJI97_004839, CJI97_005053, CJI97_003901, CJI97_000097, CJI97_000812, B9J08_000811

GO term: microtubule motor activity
A motor activity that generates movement along a microtubule, driven by ATP hydrolysis.
Identifier: GO:0003777
Synonyms: ATP-dependent microtubule motor activity
Parent terms: is a cytoskeletal motor activity; is a polypeptide conformation or assembly isomerase activity; is a ATP-dependent activity
